# (1R)-Hydroxy-(2R)-glutathionyl-1,2-dihydronaphthalene

Organism: Homo sapiens
Source: Harmonizome dataset HMDB Metabolites of Enzymes
Set type: metabolite
Association: protein-metabolite associations by manual literature curation
Measurement: association by literature curation

A peptide that has formula C20H25N3O7S. (Chemical Entities of Biological Interest Ontology, CHEBI_33995)

Genes (19):
- GSTM4 (glutathione S-transferase mu 4)
- GSTA4 (glutathione S-transferase alpha 4)
- GSTA1 (glutathione S-transferase alpha 1)
- GSTM5 (glutathione S-transferase mu 5)
- MGST3 (microsomal glutathione S-transferase 3)
- GSTM3 (glutathione S-transferase mu 3)
- GSTA5 (glutathione S-transferase alpha 5)
- MGST1 (microsomal glutathione S-transferase 1)
- GSTO1 (glutathione S-transferase omega 1)
- MGST2 (microsomal glutathione S-transferase 2)
- GSTA2 (glutathione S-transferase alpha 2)
- GSTK1 (glutathione S-transferase kappa 1)
- GSTM2 (glutathione S-transferase mu 2)
- GSTT1 (glutathione S-transferase theta 1)
- GSTA3 (glutathione S-transferase alpha 3)
- GSTO2 (glutathione S-transferase omega 2)
- GSTT2B (glutathione S-transferase theta 2B)
- GSTP1 (glutathione S-transferase pi 1)
- GSTM1 (glutathione S-transferase mu 1)

Link: http://www.hmdb.ca/metabolites/HMDB60300
